Organism: Danio rerio
Source: ZFIN single-gene phenotypes, by affected structure or process
Aspect: biological process

Genes whose perturbation gives this phenotype (1):
- gabbr1b (gamma-aminobutyric acid type B receptor subunit 1b): (decreased process quality) gabbr1b<mn31Gt/mn31Gt> ZDB-PUB-110523-11

Further genes annotated to more specific terms (2):
- cct8 (chaperonin containing TCP1, subunit 8 (theta))
- chrna1 (cholinergic receptor nicotinic alpha 1 subunit)

Phenotype: response to nicotine
Any process that results in a change in state or activity of a cell or an organism (in terms of movement, secretion, enzyme production, gene expression, etc.) as a result of a nicotine stimulus.
Identifier: GO:0035094
Parent terms: is a response to chemical
Child terms with annotated genes: behavioral response to nicotine (3)
